# hyperhidrosis

Organism: Homo sapiens
Source: Harmonizome dataset HPO Gene-Disease Associations
Set type: phenotype
Association: gene-phenotype associations by mapping disease genes to disease phenotypes
Measurement: association by data aggregation

Abnormal excessive perspiration (sweating). (Human Phenotype Ontology, HP_0000975)

Genes (88):
- AGPAT2 (1-acylglycerol-3-phosphate O-acyltransferase 2)
- AIP (AHR interacting HSP90 co-chaperone)
- ASCL1 (achaete-scute family bHLH transcription factor 1)
- BCL2 (BCL2 apoptosis regulator)
- BCL6 (BCL6 transcription repressor)
- BDNF (brain derived neurotrophic factor)
- BIRC3 (baculoviral IAP repeat containing 3)
- BLM (BLM RecQ like helicase)
- BSCL2 (BSCL2 lipid droplet biogenesis associated, seipin)
- CAV1 (caveolin 1)
- CLCF1 (cardiotrophin like cytokine factor 1)
- COL17A1 (collagen type XVII alpha 1 chain)
- COL6A1 (collagen type VI alpha 1 chain)
- COL6A2 (collagen type VI alpha 2 chain)
- COL6A3 (collagen type VI alpha 3 chain)
- CRLF1 (cytokine receptor like factor 1)
- CTC1 (CST telomere replication complex component 1)
- CUL4B (cullin 4B)
- DDC (dopa decarboxylase)
- DKC1 (dyskerin pseudouridine synthase 1)
- DSG1 (desmoglein 1)
- DST (dystonin)
- EDN3 (endothelin 3)
- ELP1 (elongator acetyltransferase complex subunit 1)
- FGFR3 (fibroblast growth factor receptor 3)
- FOS (Fos proto-oncogene, AP-1 transcription factor subunit)
- FOXP1 (forkhead box P1)
- FUCA1 (alpha-L-fucosidase 1)
- GDNF (glial cell derived neurotrophic factor)
- HEXB (hexosaminidase subunit beta)
- HINT1 (histidine triad nucleotide binding protein 1)
- HLA-B (major histocompatibility complex, class I, B)
- HLA-DRB1 (major histocompatibility complex, class II, DR beta 1)
- HMBS (hydroxymethylbilane synthase)
- HPGD (15-hydroxyprostaglandin dehydrogenase)
- IGHMBP2 (immunoglobulin mu DNA binding protein 2)
- IKBKG (inhibitor of nuclear factor kappa B kinase regulatory subunit gamma)
- IL12B (interleukin 12B)
- ITGB4 (integrin subunit beta 4)
- JAK2 (Janus kinase 2)
- JUP (junction plakoglobin)
- KIF1A (kinesin family member 1A)
- KIF1B (kinesin family member 1B)
- KRT1 (keratin 1)
- KRT14 (keratin 14)
- KRT16 (keratin 16)
- KRT17 (keratin 17)
- KRT5 (keratin 5)
- KRT6A (keratin 6A)
- KRT6B (keratin 6B)
- KRT9 (keratin 9)
- LAMA3 (laminin subunit alpha 3)
- LAMB3 (laminin subunit beta 3)
- LAMC2 (laminin subunit gamma 2)
- LIFR (LIF receptor subunit alpha)
- MALT1 (MALT1 paracaspase)
- MLX (MAX dimerization protein MLX)
- MPL (MPL proto-oncogene, thrombopoietin receptor)
- NHP2 (NHP2 ribonucleoprotein)
- NLRP3 (NLR family pyrin domain containing 3)
- NOP10 (NOP10 ribonucleoprotein)
- PHOX2B (paired like homeobox 2B)
- PRNP (prion protein (Kanno blood group))
- PSMB8 (proteasome 20S subunit beta 8)
- PTPN22 (protein tyrosine phosphatase non-receptor type 22)
- RET (ret proto-oncogene)
- RETREG1 (reticulophagy regulator 1)
- RTEL1 (regulator of telomere elongation helicase 1)
- SCN11A (sodium voltage-gated channel alpha subunit 11)
- SCN9A (sodium voltage-gated channel alpha subunit 9)
- SDHB (succinate dehydrogenase complex iron sulfur subunit B)
- SDHC (succinate dehydrogenase complex subunit C)
- SDHD (succinate dehydrogenase complex subunit D)
- SERPINB7 (serpin family B member 7)
- SLCO2A1 (solute carrier organic anion transporter family member 2A1)
- SLURP1 (secreted LY6/PLAUR domain containing 1)
- SUCLG1 (succinate-CoA ligase GDP/ADP-forming subunit alpha)
- TAT (tyrosine aminotransferase)
- TERC (telomerase RNA component)
- TERT (telomerase reverse transcriptase)
- THPO (thrombopoietin)
- TINF2 (TERF1 interacting nuclear factor 2)
- TRPV3 (transient receptor potential cation channel subfamily V member 3)
- USB1 (U6 snRNA biogenesis phosphodiesterase 1)
- VHL (von Hippel-Lindau tumor suppressor)
- WNK1 (WNK lysine deficient protein kinase 1)
- WNT10A (Wnt family member 10A)
- WRAP53 (WD repeat containing antisense to TP53)

Link: http://compbio.charite.de/hpoweb/showterm?id=HP:0000975
